Organism: Homo sapiens
Source: Harmonizome dataset GeneRIF Biological Term Annotations
Set type: biological term
Association: gene-biological term associations from literature-supported statements describing functions of genes
Measurement: association by literature curation

Genes (10):
GGA3, THRB, MYOC, TOM1L1, ESR1, KRAS, TSG101, SGTA, GGA1, HRAS

Set: gat
